vestibule
Homo sapiens, Harmonizome dataset GeneRIF Biological Term Annotations

Set type: biological term
Association: gene-biological term associations from literature-supported statements describing functions of genes
Measurement: association by literature curation

Genes (16):
- CFTR (CF transmembrane conductance regulator)
- CHRM1 (cholinergic receptor muscarinic 1)
- CHRM2 (cholinergic receptor muscarinic 2)
- GJB2 (gap junction protein beta 2)
- HTR3A (5-hydroxytryptamine receptor 3A)
- KCNA3 (potassium voltage-gated channel subfamily A member 3)
- KCNB1 (potassium voltage-gated channel subfamily B member 1)
- KCNH2 (potassium voltage-gated channel subfamily H member 2)
- KCNN3 (potassium calcium-activated channel subfamily N member 3)
- ORAI1 (ORAI calcium release-activated calcium modulator 1)
- RHD (Rh blood group D antigen)
- RYR1 (ryanodine receptor 1)
- SLC1A1 (solute carrier family 1 member 1)
- SLC6A4 (solute carrier family 6 member 4)
- SOX10 (SRY-box transcription factor 10)
- TRPM2 (transient receptor potential cation channel subfamily M member 2)
